Organism: Bos taurus
Source: Gene Ontology annotations
Aspect: cellular component
Evidence codes: IBA biological aspect of ancestor; IEA electronic annotation

Genes annotated directly (2):
- NDEL1 (nudE neurodevelopment protein 1 like 1): located in, IEA
- SYNM (synemin): is active in, IBA | located in, IEA

GO term: neurofilament cytoskeleton
Intermediate filament cytoskeletal structure that is made up of neurofilaments. Neurofilaments are specialized intermediate filaments found in neurons.
Identifier: GO:0060053
Parent terms: is a intermediate filament cytoskeleton
